# GO0047184 1 acylglycerophosphocholine o acyltransferase activity

Organism: Homo sapiens
Source: miEAA, miRWalk GO mature

microRNAs (10):
hsa-miR-98-5p hsa-miR-335-5p hsa-miR-193b-3p hsa-miR-340-5p hsa-miR-186-5p hsa-miR-375-3p hsa-miR-652-3p hsa-miR-26b-5p hsa-let-7b-5p hsa-let-7c-5p
